Organism: Homo sapiens
Source: ChEA3 tissue library, brain
Content: genes co-expressed with the factor in samples of this tissue

Co-expressed genes (300):
NPAS4 EGR3 EGR4 ARC FOSB TAMALIN STUM KCNH3 DLGAP3 ADGRB1 VIPR1 SYT7 DGKZ JUNB ICAM5 CX3CL1 EXTL1 PTGS2 SHISA7 ADGRB2 NPTXR NGEF STX1A CABP1 ANKRD24
CACNA1I GRIN1 CHRM1 KIFC2 TSPYL2 FBXL16 ARHGEF4 TESPA1 SEPTIN5 UNC5A FAM163B IGSF8 SLC6A1 VWA5B2 PDE2A TSPOAP1 PER1 PITPNM3 SLC6A17 RAP1GAP SPTBN4 PITPNM2 LMTK3 DDN KCNT1
EPHB6 IQSEC2 RP5-1187M17.10 PRKCG RAPGEFL1 SLC17A7 PTGDS SLC6A7 SLC22A17 RPH3A RASGRF1 MGAT5B B3GAT1 PSD HRH2 PLCH2 RUNDC3A SLC8A2 DMTN TMEM59L NOXA1 KNDC1 SRCIN1 CRY2 JPH4
PPFIA3 CLIP3 KCNF1 KCNAB2 SIRPA FBXO41 MINK1 NRGN KCNJ4 SYNPO FMNL1 TSPAN7 CACNG3 BIN1 CACNB1 KCNIP3 MROH1 NEURL1 PPP2R2C TNK2 CEP170B CPNE5 MAPK8IP1 PIP5K1C APLP1
MAPK8IP3 MAP3K10 PACSIN1 JPH3 RAB3A ITPKA IQSEC3 GALNT9 SHANK1 MEF2D BRSK1 ELFN2 CLSTN1 SYNGR1 NCDN LRTM2 CNTNAP1 HCN2 MGLL RGS11 SCAMP5 ABCC8 ADAM11 CAMTA2 NPM2
AC255361.1 BEGAIN FAM131A ABR CAMKK1 DIRAS1 SNPH TPPP BAIAP2 CRACDL ABHD8 KCNIP2 SYP PPP1R9B ITPK1 CLSTN3 DNM1 RHOB KCNJ9 UNC13A BRINP2 ZFP36 STXBP1 TMEM130 SHISA4
CAMK2B RASD2 STX1B BHLHE40 PNCK SPRYD3 LCNL1 SYT5 CA11 TTC9B DLG4 MAST3 RHBDL1 PRKAR1B HR NBL1 ADORA1 HPCA GIT1 PRRT1 ROGDI PRKCZ WBP2 KCNQ2 ADAP1
PDZD4 YJEFN3 PI4KA PTPRN FAIM2 DPP7 BSN EEF1A2 IQSEC1 GNAO1 ZER1 TOLLIP CAMK2A SGSM2 ABTB1 SYN1 ST6GALNAC6 SNCB GPR162 OLFM1 TMEM151A AGAP3 ASPNAT NSMF SLC12A5
GNG7 LYNX1 NPDC1 NRSN2 TOM1L2 ZBTB47 KLC2 FKBP8 PTPN5 GABBR1 PNMA8B AGAP2 PHYHIP KCNC3 SLC25A23 SLCO2B1 ITM2C SNX32 KIF1A ARHGDIG ADGRL1 CACNA1B MAPK8IP2 YPEL3 CASKIN1
CHRD RAB40C GRK2 P4HTM LGI3 ACAP3 NDRG2 CDK18 AJM1 MCF2L PNMA3 MMP17 APBB1 MT-ND1 CRHR1 CDK5R2 ADARB2 CNNM1 RIMBP2 PRRT2 SPNS2 CBX7 RUSC2 TUBB4A PLEKHB1
CORO6 SULT4A1 ABLIM2 CHD5 ASPHD1 KIF5A RAP1GAP2 PPP1R12C SEC14L5 ATP2B2 COBL TNS2 TSC22D4 GGT7 SV2A AP3B2 CCK RBFOX3 RELL2 PHF24 ATP1A3 LMTK1 CDH22 CELF5 THY1
PLEKHM2 INF2 ABCA2 EVI5L CBX6 TTBK1 CTSF MAPRE3 PNPLA6 SLC60A1 MAFK TMEM151B GDI1 MICAL3 PKD1 PNPLA7 MLLT6 NAPA DNAJA4 PALM CRTAC1 RP11-652G5.2 CPLX1 CACNG8 THRA

Transcription factor: NR4A1 (nuclear receptor subfamily 4 group A member 1)
